Organism: Homo sapiens
Source: GenCC gene-disease validity submissions

Genes (1):
- HAMP (hepcidin antimicrobial peptide): definitive (autosomal recessive, ClinGen) PMID:11113131 PMID:11113132; strong (autosomal recessive, Genomics England PanelApp); strong (autosomal recessive, Labcorp Genetics (formerly Invitae)) PMID:11447267 PMID:11930010; definitive (autosomal recessive, G2P) PMID:12469120; 1 more

Disease: hemochromatosis type 2B
Identifier: MONDO:0013220
